Dipodomys heermanni: curated Gene Ontology annotations
Source: UniProt-GOA
Evidence codes: ISS sequence or structural similarity

mitochondrial inner membrane (cellular component, GO:0005743)
- MT-CYB (Cytochrome b): located in, ISS
